GO term: laminin-221 trimer
Species: Macaca mulatta
Database: Gene Ontology annotations
Description: A laminin complex composed of alpha2, beta2 and gamma1 polypeptide chains.
Identifier: GO:0005609
Synonyms: laminin-221 complex; laminin-4 complex
Parent terms: is a laminin trimer
Aspect: cellular component
Evidence codes: IEA electronic annotation

Genes annotated directly (2):
- LAMA2 (laminin subunit alpha 2): part of, IEA
- LAMC1 (laminin subunit gamma 1): part of, IEA
